# RUVBL1 (RuvB like AAA ATPase 1)

Organism: Homo sapiens
Source: RegNetwork

Targets (14):
- ACTL6A (actin like 6A)
- CEP126 (centrosomal protein 126)
- CTNNB1 (catenin beta 1)
- DKC1 (dyskerin pseudouridine synthase 1)
- LEF1 (lymphoid enhancer binding factor 1)
- MRGBP (MRG domain binding protein)
- PLG (plasminogen)
- RUVBL2 (RuvB like AAA ATPase 2)
- TBP (TATA-box binding protein)
- TCF7 (transcription factor 7)
- TCF7L1 (transcription factor 7 like 1)
- TCF7L2 (transcription factor 7 like 2)
- TERT (telomerase reverse transcriptase)
- TP53 (tumor protein p53)
